# dilated cardiomyopathy 3C

Organism: Xenopus tropicalis
Source: Alliance of Genome Resources disease annotations
Evidence codes: IEA electronic annotation

A dilated cardiomyopathy that is characterized by severe arrhythmogenic dilated cardiomyopathy (DCM) with onset as young as the teen years but usually in the third to fifth decades of life and that has material basis in mutation in the gene encoding emerin (EMD) on chromosome Xq28.

Associated genes (1):
- emd (emerin): implicated via orthology, IEA based on EMD (Hsa)

Identifier: DOID:0051073
Synonyms: CMD3C
Parent terms: is a X-linked monogenic disease; is a dilated cardiomyopathy
